Organism: Homo sapiens
Source: miEAA, GO Annotations indirect mature

microRNAs (41):
hsa-miR-186-3p, hsa-miR-1-3p, hsa-miR-6882-3p, hsa-miR-4667-5p, hsa-miR-3116, hsa-miR-601, hsa-miR-7153-3p, hsa-miR-508-5p, hsa-miR-4685-5p, hsa-miR-6852-5p, hsa-miR-8089, hsa-miR-8485, hsa-miR-4635, hsa-miR-19b-3p, hsa-miR-18b-5p, hsa-miR-7705, hsa-miR-362-3p, hsa-miR-6854-5p, hsa-miR-6715b-3p, hsa-miR-7113-5p, hsa-miR-19a-3p, hsa-miR-3941, hsa-miR-595, hsa-miR-7107-3p, hsa-miR-6837-5p,
hsa-miR-92a-3p, hsa-miR-1182, hsa-miR-4450, hsa-miR-296-5p, hsa-miR-6753-3p, hsa-miR-603, hsa-miR-4700-5p, hsa-miR-18a-5p, hsa-miR-382-5p, hsa-miR-3618, hsa-miR-4735-3p, hsa-miR-6857-5p, hsa-miR-5701, hsa-miR-661, hsa-miR-329-3p, hsa-miR-4742-3p

microRNA set: distal tubule morphogenesis (GO:0072156)
